Organism: Dictyostelium discoideum
Source: Gene Ontology annotations
Aspect: cellular component
Evidence codes: IBA biological aspect of ancestor

Genes annotated directly (2):
- DDB_G0278701 (condensin-2 complex subunit D3): is active in, IBA
- DDB_G0293984 (condensin-2 complex subunit D3): is active in, IBA

Further genes annotated to more specific terms (31):
DDB_G0287675, eb1, ndc80, H3a, prpf4B, DDB_G0288367, aurK, tacc1, DDB_G0279597, mad1, spc25, bub3, DDB_G0273727, H3v2, nudE, DDB_G0276805, DDB_G0284147, H3b, mps1, mtaA, DDB_G0270150, DDB_G0291285, DDB_G0273201, DDB_G0279531, H3c,
plk, H3v1, DDB_G0278587, DDB_G0279553, bub1, DDB_G0293620

GO term: condensed chromosome, centromeric region
The region of a condensed chromosome that includes the centromere and associated proteins, including the kinetochore. In monocentric chromosomes, this region corresponds to a single area of the chromosome, whereas in holocentric chromosomes, it is evenly distributed along the chromosome.
Identifier: GO:0000779
Synonyms: condensed chromosome, centric region
Parent terms: is a chromosome, centromeric region; part of condensed chromosome
Child terms with annotated genes: kinetochore (31)
